NR2F6 (nuclear receptor subfamily 2 group F member 6)
Homo sapiens, ChEA3 tissue library, urinary

Content: genes co-expressed with the factor in samples of this tissue

Co-expressed genes (300):
CAMSAP3, RAB40C, ABHD17A, DGCR2, ZNF837, MEX3D, STK11, PWWP2B, CTBP1, LEMD2, SCRIB, ZNF787, ABCD1, CSNK1G2, ZFPM1, AC018755.16, TAF6L, IRF2BP1, SLC38A10, MED25, FOXO6, TMEM129, TMEM238, ARHGAP39, LRP5,
GET4, OGFR, BTBD2, PIAS4, TPRN, ZNF865, ALDH16A1, THEM6, FAAP100, ARRDC1, ZBTB22, TRAF4, REPIN1, USF2, ZNF784, CC2D1A, LRRC24, GIPC1, RABEP2, FIZ1, FBRSL1, ATG4D, TLNRD1, SELENOO, PIK3R2,
GJD3, TMEM259, LSR, POLRMT, REXO1, RFNG, ZNF579, EVI5L, INTS15, PCNX3, ZNF316, HACL2, PAK4, LOC440461, BCAT2, TPGS1, PPP6R1, PPP1R16A, CRB3, TSC22D4, MIGA2, PPP1R26, SPATA2L, BRAT1, ANTKMT,
HDAC10, TP53I13, FRAT1, YIPF2, SIRT6, MED16, C8orf82, PLXNB2, GPR137, SPSB3, SSBP4, ZNF513, CENPB, MAF1, RBBP8NL, ZFTRAF1, PPP1R37, KIAA2013, LMF2, METRNL, CEP170B, FZR1, SPINT2, WRNIP1, INTS1,
PICK1, NAPRT, RAI1, TRAPPC14, DGKQ, RNPEPL1, ZNF219, ATP13A1, MLLT1, ZDHHC8, WIZ, ALG12, ATG2A, DVL1, GAA, VPS37C, PRR12, PLEKHH3, VPS51, XAB2, MVB12A, TMEM94, SHARPIN, GAK, AKAP17A,
ZNF524, C1orf122, MPND, TJP3, STRN4, FAM53B, MMP15, NR1H2, HMG20B, CTU1, AGAP3, GNB2, MGAT3, KIFC2, ENDOG, DGAT1, TIGD5, FAM89B, BBLN, GTPBP6, SLC75A1, EML3, DDR1, ABHD16B, CCDC61,
VWA1, CYBA, ZNF358, SRMS, CPTP, USP20, SH3GLB2, CEBPA, GNA11, GPAA1, MAP3K11, SLC33A2, CORO1B, PEX6, SART1, SDF4, ADCK5, MOGS, FBXW5, COQ8B, FSCN2, AP5B1, ADAT3, POR, E4F1,
PIP5K1C, IRF2BPL, DOHH, SREBF1, TCEA2, NRTN, TSEN54, ZBTB7A, UNC93B1, STARD3, ANO8, CIC, LSM14B, TNK2, SHKBP1, MAP2K2, STXBP2, HSF1, SPPL2B, PACSIN3, ZC3H3, RASSF7, MAP2K7, FBXL6, GLI4,
ENKD1, PHETA1, UBXN6, EGLN2, FBRS, ATXN7L3, PLD3, MTSS2, MAEA, MMEL1, CASKIN2, ZNF580, RALY, SLC25A1, MEPCE, GIT1, SIX5, CACTIN, RNF126, BICRA, SLC2A4RG, TLE5, LMTK3, ABCA7, SGSM3,
PTGES2, PEX10, RP11-757F18.3, SIRT7, C1orf159, PDF, SCAF1, CAPN10, ESRRA, ARHGEF18, PCIF1, FKBP8, MAP3K10, ULK1, LZTS2, TNRC18, SPINT1, RNF208, BRF1, SAMD1, NOXA1, FBXL19, MYH14, ROGDI, MYPOP,
FAM234A, MOSPD3, SBF1, ARMC5, YJU2B, CBX8, SUN2, TESK1, ZBTB42, FOXP4, H1-10, TRABD, HGS, RBM42, ASPSCR1, NELFA, HSPBP1, ABHD8, RNF31, TUSC1, TSEN34, RTN4R, ADCK2, DEDD2, TELO2,
PRKCSH, PCED1A, TMEM175, PITPNM1, EPN3, SH3GL1, MEGF8, PRKAR1B, CITED4, NPEPL1, PFKL, OVOL2, RHOT2, CPSF1, CHPF, AXIN1, CHMP1A, RING1, NHSL3, OGFOD3, ZER1, FBXL15, PCSK4, TYK2, ZNF672
